StemCell_Medjkane04_51genes
Homo sapiens, GeneSigDB

Table 2. Classification of genes up-regulated by HA-INI1. List of genes up-regulated during time course induction of hSNF5/INI1. a Cluster to which the gene belongs. b GenBank accession number. c Fold changes of gene expression level across the time course.

Tissue: Stem Cell
Study organism: Human
Platform: affy_U133A
Source paper: PMID 15150092, Table21

Genes (49):
- FZD7 (frizzled class receptor 7)
- COL5A2 (collagen type V alpha 2 chain)
- ACTR2 (actin related protein 2)
- COL14A1 (collagen type XIV alpha 1 chain)
- RAB5C (RAB5C, member RAS oncogene family)
- TCF21 (transcription factor 21)
- COL1A1 (collagen type I alpha 1 chain)
- F11R (F11 receptor)
- JUP (junction plakoglobin)
- PELI1 (pellino E3 ubiquitin protein ligase 1)
- FAS (Fas cell surface death receptor)
- PLXNB2 (plexin B2)
- IL15RA (interleukin 15 receptor subunit alpha)
- WASF3 (WASP family member 3)
- RAB14 (RAB14, member RAS oncogene family)
- PTN (pleiotrophin)
- RAB36 (RAB36, member RAS oncogene family)
- SPARC (secreted protein acidic and cysteine rich)
- POSTN (periostin)
- PLCL1 (phospholipase C like 1 (inactive))
- CTTN (cortactin)
- ERBB2 (erb-b2 receptor tyrosine kinase 2)
- RAB3B (RAB3B, member RAS oncogene family)
- FASTK (Fas activated serine/threonine kinase)
- DACH1 (dachshund family transcription factor 1)
- RND3 (Rho family GTPase 3)
- CXCR4 (C-X-C motif chemokine receptor 4)
- SGCE (sarcoglycan epsilon)
- PRKAB2 (protein kinase AMP-activated non-catalytic subunit beta 2)
- NKX3-2 (NK3 homeobox 2)
- SMAD5 (SMAD family member 5)
- TMOD1 (tropomodulin 1)
- HEY1 (hes related family bHLH transcription factor with YRPW motif 1)
- RAB5B (RAB5B, member RAS oncogene family)
- IFNAR2 (interferon alpha and beta receptor subunit 2)
- ADD3 (adducin 3)
- IGF2R (insulin like growth factor 2 receptor)
- WASL (WASP like actin nucleation promoting factor)
- MMP1 (matrix metallopeptidase 1)
- ARHGAP4 (Rho GTPase activating protein 4)
- HOXC8 (homeobox C8)
- AMPH (amphiphysin)
- BICD1 (BICD cargo adaptor 1)
- IFI16 (interferon gamma inducible protein 16)
- DOCK4 (dedicator of cytokinesis 4)
- HBEGF (heparin binding EGF like growth factor)
- MYOM1 (myomesin 1)
- NEO1 (neogenin 1)
- GJA1 (gap junction protein alpha 1)
